hereditary neutrophilia
Rattus norvegicus, Rat Genome Database disease ontology annotations

A leukocyte disease characterized by autosomal dominant inheritance of lifelong, persistent elevated neutrophil counts primarily consisting of segmented neutrophils that has material basis in heterozygous mutation in the colony stimulating factor 3 receptor (CSF3R) gene on chromosome 1p34.

Identifier: DOID:0090120
Parent terms: is a autosomal dominant disease; is a leukocyte disease
Evidence codes: ISO sequence orthology; ISS sequence or structural similarity

Genes annotated directly (1):
- Csf3r (colony stimulating factor 3 receptor): ISO from CTD; ISO from OMIM; ISO from ClinVar PMID:15644419; 1 more
